Gene list: tracheobronchial epithelial cell
Species: Homo sapiens
Database: Harmonizome dataset TISSUES Text-mining Tissue Protein Expression Evidence Scores
Description: Normal tracheo-bronchial epithelial cell. (BRENDA Tissue and Enzyme Source Ontology, BTO_0002927)
Set type: tissue
Association: protein-tissue associations from automated text-mining of biomedical literature
Measurement: association by text-mining

Genes (70):
- SPRR1B (small proline rich protein 1B)
- DRC2 (dynein regulatory complex subunit 2)
- MUC5B (mucin 5B, oligomeric mucus/gel-forming)
- HBE1 (hemoglobin subunit epsilon 1)
- DRC4 (dynein regulatory complex subunit 4)
- MUC16 (mucin 16, cell surface associated)
- RARS1 (arginyl-tRNA synthetase 1)
- IVL (involucrin)
- STAT2 (signal transducer and activator of transcription 2)
- TXN (thioredoxin)
- DUOX2 (dual oxidase 2)
- FOXE1 (forkhead box E1)
- DUOX1 (dual oxidase 1)
- JUNB (JunB proto-oncogene, AP-1 transcription factor subunit)
- PHF13 (PHD finger protein 13)
- STAT1 (signal transducer and activator of transcription 1)
- BPIFA1 (BPI fold containing family A member 1)
- MUC7 (mucin 7, secreted)
- SLC25A19 (solute carrier family 25 member 19)
- WFDC2 (WAP four-disulfide core domain 2)
- NFATC3 (nuclear factor of activated T cells 3)
- MYCL (MYCL proto-oncogene, bHLH transcription factor)
- ADCY2 (adenylate cyclase 2)
- HNRNPA1 (heterogeneous nuclear ribonucleoprotein A1)
- KRT16 (keratin 16)
- CFTR (CF transmembrane conductance regulator)
- SLPI (secretory leukocyte peptidase inhibitor)
- FOSL1 (FOS like 1, AP-1 transcription factor subunit)
- CYP26A1 (cytochrome P450 family 26 subfamily A member 1)
- STAT6 (signal transducer and activator of transcription 6)
- KRT14 (keratin 14)
- EFS (embryonal Fyn-associated substrate)
- UBA52 (ubiquitin A-52 residue ribosomal protein fusion product 1)
- CREB1 (cAMP responsive element binding protein 1)
- MUC2 (mucin 2, oligomeric mucus/gel-forming)
- IRAK1 (interleukin 1 receptor associated kinase 1)
- DEFB4A (defensin beta 4A)
- MAP2K1 (mitogen-activated protein kinase kinase 1)
- MAP2K3 (mitogen-activated protein kinase kinase 3)
- NDUFA5 (NADH:ubiquinone oxidoreductase subunit A5)
- FPR1 (formyl peptide receptor 1)
- SERPINE2 (serpin family E member 2)
- SOD2 (superoxide dismutase 2)
- SCGB1A1 (secretoglobin family 1A member 1)
- NUCLEOLIN (nucleolin multifunctional protein)
- ATP2A2 (ATPase sarcoplasmic/endoplasmic reticulum Ca2+ transporting 2)
- MUC1 (mucin 1, cell surface associated)
- CXCL8 (C-X-C motif chemokine ligand 8)
- CYP2A6 (cytochrome P450 family 2 subfamily A member 6)
- MUC4 (mucin 4, cell surface associated)
- KLK1 (kallikrein 1)
- JUND (JunD proto-oncogene, AP-1 transcription factor subunit)
- ICAM1 (intercellular adhesion molecule 1)
- JUN (Jun proto-oncogene, AP-1 transcription factor subunit)
- BMI1 (BMI1 proto-oncogene, polycomb ring finger)
- PLA2G4A (phospholipase A2 group IVA)
- ADRB1 (adrenoceptor beta 1)
- PTGS2 (prostaglandin-endoperoxide synthase 2)
- NFKBIA (NFKB inhibitor alpha)
- SERPINA1 (serpin family A member 1)
- HSPA8 (heat shock protein family A (Hsp70) member 8)
- TLR2 (toll like receptor 2)
- JAK1 (Janus kinase 1)
- CDKN2A (cyclin dependent kinase inhibitor 2A)
- GSTA3 (glutathione S-transferase alpha 3)
- GSTA4 (glutathione S-transferase alpha 4)
- GSTA2 (glutathione S-transferase alpha 2)
- GSTA1 (glutathione S-transferase alpha 1)
- CSF2 (colony stimulating factor 2)
- DECR1 (2,4-dienoyl-CoA reductase 1)
